PMC9263421-mmc2.xlsx-Table S9 P6 MCD And MN up-Unnamed 2
Homo sapiens, Enrichr library Rummagene signatures

Study: PMC9263421
Set type: gene sets mined from supplementary tables of open-access papers
Resource: https://rummagene.com/

Labelled up (218):
ACP5, AGRP, AKR1A1, AMH, AMIGO2, ANGPT2, ANGPTL4, ANP32B, APOM, ATP5F1B, B2M, BID, BIRC3, BMP10, CCL15, CCL23, CCL26, CCL27, CCL28, CCN2, CCN6, CD209, CD27, CD300C, CD55,
CD59, CD93, CDH12, CEBPB, CHGA, CHI3L1, CKAP2, COL18A1, COLEC11, CPE, CRELD1, CSF3R, CSRP3, CST5, CTSA, CTSB, CTSZ, CXCL10, CXCL12, CXCL13, CXCL16, DCTN2, DKK1, DKK3, DLL1,
DPT, DSC2, DSCAM, DYNLRB1, EDA2R, EFEMP1, EFNA2, EFNB2, EPHA1, EPHA2, EPHB2, EPHB6, ERAP1, ERP29, ESM1, F5, F7, F9, FAM107B, FCER2, FGF7, FGFR4, FLRT2, FSTL3, GAS1,
GCG, GCKR, GDF15, GDF9, GFRA1, GZMA, H1-2, HAAO, HAVCR2, HEMK2, HGFAC, HINT1, HMGCR, HSPB1, IFNL1, IFNL2, IFNL3, IGFBP1, IGFBP2, IGFBP4, IGFBP6, IL15RA, IL1RAPL2, IL22RA1, IL25,
ING1, IRF1, ITIH4, JAG1, JAK2, JAML, JUN, KIR2DL1, KIR2DL2, KIR2DL3, KIR2DL4, KIR2DL5A, KIR2DL5B, KIR2DP1, KIR2DS1, KIR2DS2, KIR2DS3, KIR2DS4, KIR2DS5, KIR3DL1, KIR3DL2, KIR3DL3, KIR3DP1, KIR3DS1, KLK8,
LAG3, LAYN, LDLR, LGALS3BP, LTBP4, LYPD3, MAPK1, MAPKAPK2, MATN2, MDK, MET, MICOS10-NBL1, MMP10, MMP12, MRC1, MST1, MST1L, NACA, NBL1, NCR1, NLGN4X, NLGN4Y, NME1, NOTCH3, NPPB,
NR3C1, NRXN1, NRXN3, NTF3, NTN1, PAPPA, PCSK9, PDGFB, PEBP1, PEX5, PGD, PGF, PIANP, PIAS4, PLAU, POSTN, PRDX1, PRDX6, PRKCB, PRSS22, PTH, RAC1, RELT, RETN, RGMA,
RGMB, RNF43, RPS6KA5, RSPO3, RTN4R, SAA1, SAA2, SERPINA3, SERPINA5, SFRP1, SIRT2, SLAMF6, SMAD2, SMOC1, SNRPF, SOD3, SOST, SPP1, STC1, STUB1, TFF3, TGFBI, TGFBR3, THBS2, TIMP3,
TNFRSF10A, TNFRSF10B, TNFRSF10C, TNFRSF10D, TNFRSF1A, TNFRSF1B, TNFRSF21, TNFRSF4, TNFRSF9, TNFSF13B, TNNI2, UBB, UBE2G2, UNC5C, UNC5D, USP25, WFIKKN2, ZNRF3
